# phosphatidylinositol-3,5-bisphosphate 3-phosphatase activity

Organism: Mus musculus
Source: Gene Ontology annotations
Aspect: molecular function
Evidence codes: EXP inferred from experiment; IBA biological aspect of ancestor; IDA direct assay; IEA electronic annotation; ISO sequence orthology; ISS sequence or structural similarity

Catalysis of the reaction: 1-phosphatidyl-1D-myo-inositol 3,5-bisphosphate + H2O = 1-phosphatidyl-1D-myo-inositol 5-phosphate + phosphate + 2 H+.

Genes annotated directly (5):
- Mtmr2 (myotubularin related protein 2): enables, IDA PMID:12045210; EXP PMID:16399794; IEA; ISS; 2 more
- Mtmr6 (myotubularin related protein 6): enables, IEA; ISS; ISO
- Ptprq (protein tyrosine phosphatase receptor type Q): enables, IEA
- Synj1 (synaptojanin 1): enables, IEA; ISO
- Synj2 (synaptojanin 2): enables, IEA; ISS; ISO

Genes annotated directly: enables, IEA; ISS; IBA; ISO (5):
Mtm1 Mtmr1 Mtmr14 Mtmr3 Mtmr4

Identifier: GO:0052629
Parent terms: is a phosphatidylinositol-3,5-bisphosphate phosphatase activity
